Organism: Homo sapiens
Source: Enrichr library Jensen DISEASES
Set type: genes associated with a disease
Resource: http://diseases.jensenlab.org/

Genes (14):
- WASF1 (WASP family member 1)
- WASF2 (WASP family member 2)
- HTR7 (5-hydroxytryptamine receptor 7)
- MAOA (monoamine oxidase A)
- CINP (cyclin dependent kinase 2 interacting protein)
- PAEP (progestagen associated endometrial protein)
- PIR (pirin)
- MFSD8 (major facilitator superfamily domain containing 8)
- ELP1 (elongator acetyltransferase complex subunit 1)
- CCAR1 (cell division cycle and apoptosis regulator 1)
- COLEC10 (collectin subfamily member 10)
- GATA3 (GATA binding protein 3)
- SCLY (selenocysteine lyase)
- SLC6A4 (solute carrier family 6 member 4)

Gene set: Dysthymic disorder
